GOBP_CHONDROCYTE_DIFFERENTIATION_INVOLVED_IN_ENDOCHONDRAL_BONE_MORPHOGENESIS
Homo sapiens, MSigDB 2026.2.Hs, GO biological process

chondrocyte differentiation involved in endochondral bone morphogenesis

Exact source: GO:0003413

Members (6):
- RARG (retinoic acid receptor gamma)
- SOX9 (SRY-box transcription factor 9)
- CTDSPL2 (CTD small phosphatase like 2)
- NPPC (natriuretic peptide C)
- ATF2 (activating transcription factor 2)
- TSKU (tsukushi, small leucine rich proteoglycan)
